Relations of Homo sapiens MRPL13 in MSigDB transcription factor motif sets, through Pathway Commons

MRPL13 has its expression controlled by ELK1.